Mycolicibacterium neoaurum: curated Gene Ontology annotations
Source: UniProt-GOA
Evidence codes: EXP inferred from experiment

testosterone dehydrogenase (NAD+) activity (molecular function, GO:0047035)
- MN2019_09805 (3-beta-hydroxysteroid dehydrogenase): enables, EXP PMID:35108497
